GO term: ATP-dependent polynucleotide 5'-hydroxyl-kinase activity
Species: Rattus norvegicus
Database: Gene Ontology annotations
Description: Catalysis of the reaction: ATP + 5'-dephosphopolynucleotide = ADP + 5'-phosphopolynucleotide. The polynucleotide may be DNA or RNA.
Identifier: GO:0051734
Parent terms: is a polynucleotide 5'-hydroxyl-kinase activity
Child terms with annotated genes: ATP-dependent polydeoxyribonucleotide 5'-hydroxyl-kinase activity (4); ATP-dependent polyribonucleotide 5'-hydroxyl-kinase activity (2)
Aspect: molecular function
Evidence codes: IEA electronic annotation

Genes annotated directly (3):
- Pnkp (polynucleotide kinase 3'-phosphatase): enables, IEA
- Clp1 (cleavage factor polyribonucleotide kinase subunit 1): enables, IEA
- Nol9 (nucleolar protein 9): enables, IEA

Further genes annotated to more specific terms (1):
N4bp2
